# erythropoietic protoporphyria

Organism: Saccharomyces cerevisiae S288C
Source: Alliance of Genome Resources disease annotations
Evidence codes: IEA electronic annotation; IMP mutant phenotype; ISS sequence or structural similarity

An acute porphyria characterized by a deficiency in the enzyme ferrochelatase, leading to abnormally high levels of protoporphyrin in the tissue.

Associated genes (5):
- ADP1 (putative ATP-dependent permease ADP1): implicated via orthology, IEA based on Abcg2 (Mmu)
- HEM1 (5-aminolevulinate synthase): implicated via orthology, IEA based on ALAS2 (Hsa) | implicated, IMP PMID:36807942; ISS based on ALAS2 (Hsa) PMID:36807942
- HEM15 (ferrochelatase HEM15): implicated via orthology, IEA based on FECH (Hsa), Fech (Mmu)
- HEM4 (uroporphyrinogen-III synthase HEM4): implicated, IMP PMID:18042043; ISS based on UROS (Hsa) PMID:18042043
- MCX1 (Mcx1p): implicated via orthology, IEA based on CLPX (Hsa)

Identifier: DOID:13270
Synonyms: EPP; erythrohepatic protoporphyria; erythropoietic protoporphyrias; Ferrochelatase Deficiencies; Ferrochelatase Deficiency; Heme Synthetase Deficiencies
Parent terms: is a acute porphyria; is a Hepatic Porphyrias
